Set: OSC-20
Species: Homo sapiens
Database: Enrichr library DepMap CRISPR GeneDependency CellLines 2023
Set type: genes whose CRISPR knockout reduces the fitness of a cancer cell line
Resource: https://depmap.org/

Genes (219):
AARS2 ACOX1 ALX3 ARHGEF5 ARHGEF7 ARID5A ARPP19 ATP5MG AUP1 AVPR1A BCAP31 BET1 BNIP2 BOLA3 C1QTNF4 CA5A CAB39 CADM4 CD2BP2 CDK5RAP3 CDK6 CEACAM7 CEP85 CEPT1 CHST8
CILP CIT CITED4 CNOT7 COG6 COXFA4 CPAMD8 CTDNEP1 CWC25 DCTN1 DDA1 DDN DEFB128 DIAPH3 DLST DNAJB6 DOCK6 EAF1 EEF1A1 EFR3A EGFR EGLN1 EHMT2 EIF1AY EIF5B
EPOP EPS8L3 FAF2 FAM91A1 FANCM FCGR1A FOSL1 FOXO3B FUBP1 GAB4 GJA3 GON4L GRAP H1-2 HAO2 HAPLN2 HEXIM1 HNRNPA1L2 HSPA13 ICE2 IDH3A IGSF3 IMPDH2 INHBE INTS4
JUNB KATNB1 KCND3 KCNJ9 KDM8 KLHL27 KMT2B KRT8 KRTAP4-9 LAMTOR4 LCE1F LCE2C LIN9 LLPH LTF MAEA MAP3K11 MAP4K2 MARK2 MBTPS2 MEAF6 MED7 MEIOC MIX23 MOV10
MPRIP MRE11 MYBL2 MYO15A MYO1H NDUFB1 NFATC2IP NFKBIE NFYA NISCH NPAS4 NSMCE2 NUP58 OLFML3 PABIR1 PALB2 PARL PC PCDHA8 PCM1 PCNX3 PDCL3 PDPR PDZD4 PEX6
PGAP6 PHF12 PKN2 POLR1G POLR3D PRG4 PRKACG PTMS PTTG1 RAB6A RAB7A RANBP9 RCOR2 RELA REST RFC1 RFK RHOC RIPK3 RNASEK RNF123 RNF168 RNF212B RPL13A RPL15
RPL21 RPL23A RPL35A RPL36A RPL6 RPL7L1 RPS10 RPS2 RPSA RRAGA RRAGC RRN3 RSPH9 SCYL1 SINHCAF SLC22A25 SLC39A10 SLC4A5 SLC4A7 SMG1 SMS SNRNP48 SNRPD3 SOCS3 SOWAHC
SPRR1B STAMBP TADA2A TAF1D TBC1D20 TEAD1 TENT4B TGFBRAP1 TIGD3 TIPARP TLN1 TM2D1 TMEM151B TMEM165 TMEM167A TNPO1 TOX4 TSC22D2 TUBB4B TYRO3 UBA5 UBC UBE2H UNC50 UQCRQ
USE1 VPS4A VPS52 VTI1B WAPL WDR26 WDR36 WDR70 YAP1 YEATS2 YWHAZ ZC3H13 ZFC3H1 ZFX ZNF593 ZNF91 ZNRD2 ZRANB2 ZZZ3
